microRNA set: death receptor agonist activity (GO:0038177)
Species: Mus musculus
Database: miEAA, GO Annotations indirect mature

microRNAs (5):
mmu-miR-125b-5p, mmu-miR-19a-3p, mmu-miR-296-3p, mmu-miR-298-5p, mmu-miR-351-5p
